Relations of Homo sapiens SLC44A1 in curated interaction databases, through Pathway Commons

SLC44A1 interacts with ADAM10 (IntAct) [PMID 26686862]; C11orf58 (IntAct/BioGRID) [PMID 21900206]; CANX (BioGRID) [PMID 35271311]; CD81 (IntAct) [PMID 32900848]; CD9 (IntAct) [PMID 23289620, 26686862]; CHRNA4 (BioGRID) [PMID 33961781]; CMTM5 (BioGRID) [PMID 33961781]; CYB561D2 (BioGRID) [PMID 33961781]; CYB5B (BioGRID) [PMID 33961781]; ELAVL1 (BioGRID) [PMID 19322201]; HNF4A (BIND) [PMID 14988562]; KCNE3 (IntAct/BioGRID) [PMID 21900206]; KCNK7 (BioGRID) [PMID 33961781]; KCNMB3 (BioGRID) [PMID 33961781]; LDAF1 (BioGRID) [PMID 33961781]; LRRC55 (BioGRID) [PMID 33961781]; LRRC8B (IntAct/BioGRID) [PMID 28514442, 33961781]; LY6H (BioGRID) [PMID 33961781]; LYPD3 (IntAct/BioGRID) [PMID 26186194, 28514442, 33961781]; LZTR1 (BioGRID) [PMID 30442762]; NKAIN1 (BioGRID) [PMID 33961781]; NT5E (IntAct/BioGRID) [PMID 26186194, 28514442, 33961781]; NUDT21 (IntAct/BioGRID) [PMID 21900206]; OR10H1 (BioGRID) [PMID 33961781]; OR10H2 (BioGRID) [PMID 33961781].
SLC44A1 interacts with PIK3IP1 (BioGRID) [PMID 33961781]; PSCA (BioGRID) [PMID 33961781]; PTH1R (IntAct/BioGRID) [PMID 26186194, 28514442]; RPN2 (BioGRID) [PMID 36168628]; SCN4A (BioGRID) [PMID 33961781]; SLC31A2 (BioGRID) [PMID 33961781]; TMEM128 (IntAct/BioGRID) [PMID 28514442, 33961781]; TMEM169 (BioGRID) [PMID 33961781]; TNFRSF10C (BioGRID) [PMID 33961781]; TRIM25 (BioGRID) [PMID 29117863]; TSPAN17 (IntAct/BioGRID) [PMID 26186194, 28514442, 33961781]; TTYH1 (BioGRID) [PMID 33961781]; UPK1A (IntAct/BioGRID) [PMID 28514442]; VIRMA (BioGRID) [PMID 29507755].